Organism: Homo sapiens
Source: Enrichr library Rare Diseases AutoRIF Gene Lists
Set type: genes associated with a disease
Resource: https://amp.pharm.mssm.edu/geneshot/

Genes (114):
COIL, TF, KARS1, GAN, NOTCH3, BRAF, TFAP2C, TES, TTPA, MARCO, NOS3, SRI, EVC, MPI, MAP2K1, NPPA, LPA, TBX1, SHH, MSN, CITED2, ASL, ECD, BMPR2, MOK,
KRAS, PAH, TRIO, HP, DAO, KY, TBX3, ICAM1, MYH7, STS, EVC2, MALL, CRELD1, RAN, RECQL4, KIT, HAND2, TFAP2A, MVP, PVR, BCOR, VEGFA, PTPN11, MYH6, RBM10,
RAF1, BCR, ARC, SALL4, MAL, CD34, NMS, ZFPM2, FOXC1, GATA4, REN, G6PC3, POLE, SCD, PALM, TLL1, DAP, AGA, TBX5, GATA6, ADO, INS, GLS, VWF, JAG1,
PTER, PITX2, FES, SOS1, SHF, TBX20, PTS, RIT1, TNF, RHD, RHO, APCS, BMP2, ACTC1, CAD, EGF, CHIA, SHD, NOTCH1, NKX2-5, ACE, HEY2, F2, UBC, MTHFR,
CRP, SMN1, BAX, TTN, ANG, NODAL, BMP4, OSR1, NIPBL, BAD, TAT, CHD7, STAR, C3

Gene set: Atrial septal defect ostium primum
